Exudative retinopathy
Homo sapiens, DisGeNET, all sources

UMLS: C0154832
Class: Disease or Syndrome

Score 0.3 or more (4):
RCBTB1 CTC1 NDP CRB1

Score 0.1 to 0.3 (6):
FZD4, TINF2, PCDH12, LRP5, RHO, PRSS23

Score below 0.1, mostly text-mined (13):
- VEGFA (vascular endothelial growth factor A)
- ATM (ATM serine/threonine kinase)
- FSHMD1A (facioscapulohumeral muscular dystrophy 1A)
- IL1B (interleukin 1 beta)
- IL6 (interleukin 6)
- KDR (kinase insert domain receptor)
- PAX6 (paired box 6)
- PLXNA2 (plexin A2)
- CCL2 (C-C motif chemokine ligand 2)
- TERC (telomerase RNA component)
- TERT (telomerase reverse transcriptase)
- CASK (calcium/calmodulin dependent serine protein kinase)
- MYP10 (myopia 10)
